KPNA6 (Homo sapiens): relations recorded in MSigDB transcription factor motif sets

KPNA6 has its expression controlled by E2F1; SF1; YY1.